Compounds and their targets, DGIdb
Organism: Homo sapiens

CYPPA: KCNN2 (activator; GuideToPharmacology); KCNN3 (activator; GuideToPharmacology)
DC-EBIO: KCNN2 (activator; GuideToPharmacology); KCNN3 (activator; GuideToPharmacology); KCNN4 (activator; GuideToPharmacology)
P05: KCNN2 (blocker; GuideToPharmacology); KCNN3 (blocker; GuideToPharmacology)
APAMIN: KCNN2 (inhibitor; GuideToPharmacology); KCNN3 (inhibitor; GuideToPharmacology); KCNN1 (inhibitor; GuideToPharmacology)
NS8593: KCNN2 (inhibitor; GuideToPharmacology); KCNN3 (inhibitor; GuideToPharmacology); KCNN1 (inhibitor; GuideToPharmacology)
LEI-DAB7: KCNN3 (blocker; GuideToPharmacology); KCNN1 (blocker; GuideToPharmacology); KCNN2 (blocker; GuideToPharmacology)
RA-2: KCNN3 (inhibitor; GuideToPharmacology)
SKA-121: KCNN4 (activator; GuideToPharmacology)
SKA-111: KCNN4 (activator; GuideToPharmacology)
ASP-0819: KCNN4 (activator; GuideToPharmacology, TTD)
SENICAPOC: KCNN4 (blocker; ChEMBL, GuideToPharmacology, TTD)
NS6180: KCNN4 (blocker; GuideToPharmacology)
CHARYBDOTOXIN-GLU32 ANALOG: KCNN4 (blocker; GuideToPharmacology)
COMPOUND RAC-16 [PMID: 15603962]: KCNN4 (blocker; GuideToPharmacology)
MAUROTOXIN: KCNN4 (blocker; GuideToPharmacology)
TRAM-34: KCNN4 (blocker; GuideToPharmacology)
R-L3: KCNQ1 (activator; GuideToPharmacology)
ML277: KCNQ1 (activator; GuideToPharmacology)
3S,4R-293B: KCNQ1 (blocker; GuideToPharmacology)
HMR-1556: KCNQ1 (blocker; GuideToPharmacology)
(3R,4S)-293B: KCNQ1 (blocker; GuideToPharmacology)
IKS124: KCNQ1 (blocker; GuideToPharmacology)
JNJ303: KCNQ1 (blocker; GuideToPharmacology)
L735821: KCNQ1 (blocker; GuideToPharmacology); KCNQ2 (blocker; GuideToPharmacology)
ICA-69673: KCNQ2 (TTD); KCNQ3 (TTD)
ICA-27243: KCNQ2 (activator; GuideToPharmacology)
QO-58: KCNQ2 (activator; GuideToPharmacology)
(S)-N-[1-(3-MORPHOLIN-4-YL-PHENYL)-ETHYL]-3-PHENYL-ACRYLAMIDE: KCNQ2 (activator; GuideToPharmacology); KCNQ4 (activator; GuideToPharmacology); KCNQ5 (activator; GuideToPharmacology)
AZETUKALNER: KCNQ3 (activator; GuideToPharmacology, TTD); KCNQ2 (activator; GuideToPharmacology)
NC00075159: KCNQ4 (activator; GuideToPharmacology)
ML213: KCNQ4 (activator; GuideToPharmacology)
RETIGABINE DERIVATIVE 10G: KCNQ4 (activator; GuideToPharmacology); KCNQ5 (activator; GuideToPharmacology)
2-[N-(PHTHALIMIDO)]ETHYL CARBAMIMIDOTHIOATE HCL: KDM1A (DTC)
NAMOLINE: KDM1A (DTC)
TRANYLCYPROMINE HYDROCHLORIDE: KDM1A (DTC); TAAR1 (DTC)
ORY-1001: KDM1A (activator; GuideToPharmacology)
OG-L002: KDM1A (inhibitor; GuideToPharmacology)
NCL-1: KDM1A (inhibitor; GuideToPharmacology)
RN-1: KDM1A (inhibitor; GuideToPharmacology)
TAK-418: KDM1A (inhibitor; GuideToPharmacology)
